glycogen biosynthetic process
Candida tropicalis MYA-3404, Gene Ontology annotations

The chemical reactions and pathways resulting in the formation of glycogen, a polydisperse, highly branched glucan composed of chains of D-glucose residues.

Identifier: GO:0005978
Synonyms: glycogen anabolism; glycogen biosynthesis; glycogen formation; glycogen synthesis
Parent terms: is a glycogen metabolic process; is a glucan biosynthetic process
Aspect: biological process
Evidence codes: IEA electronic annotation

Genes annotated directly: acts upstream of or within, IEA (5):
- GLC3 (1,4-alpha-glucan branching enzyme)
- CTRG_04414 (uncharacterized protein)
- UGP1 (UTP glucose-1-phosphate uridylyltransferase)
- GDB1 (bifunctional 4-alpha-glucanotransferase/amylo-alpha-1,6-glucosidase)
- GSY1 (glycogen (starch) synthase)
